microRNA set: DPT
Species: Homo sapiens
Database: miEAA, miRTarBase mature

microRNAs (1):
hsa-miR-148b-3p
